Marinitoga hydrogenitolerans DSM 16785: curated Gene Ontology annotations
Source: UniProt-GOA
Evidence codes: IDA direct assay

DNA endonuclease activity (molecular function, GO:0004520)
- ago (Protein argonaute): enables, IDA PMID:36288702

RNA endonuclease activity (molecular function, GO:0004521)
- ago: enables, IDA PMID:36288702
